Organism: Homo sapiens
Source: miEAA, miRPathDB GO Biological process mature

microRNAs (9):
hsa-miR-1-3p, hsa-miR-133a-3p, hsa-miR-133b, hsa-miR-139-5p, hsa-miR-196b-5p, hsa-miR-206, hsa-miR-6825-3p, hsa-miR-9-3p, hsa-miR-9-5p

microRNA set: cardiac muscle contraction
